Organism: Caenorhabditis elegans
Source: WormEnrichr library Phenotypes WormBase 2018
Set type: genes associated with a phenotype

Genes (1894):
sacy-1, emb-4, hut-1, Y111B2A.1, ama-1, Y53C12B.1, rars-1, pap-1, ins-17, W05H12.2, taf-5, rbm-26, atfs-1, vha-5, ddb-1, clec-12, ints-4, htz-1, slc-25A42, F54D5.5, spt-16, sel-11, lpd-7, T05H4.4, eat-3,
Y57E12AL.1, unc-60, lsy-2, cyp-33C5, rps-27, wah-1, T26E3.4, sun-1, K12H4.3, rpn-3, abu-15, ucr-1, F40F11.3, sftb-1, apm-1, lpd-2, hxk-1, let-36, act-1, ZK856.11, hsp-1, mrpl-11, sop-3, msp-152, eif-3.H,
F32H5.1, rps-25, cogc-2, C16D2.1, Y47G6A.30, rsr-1, tftc-3, his-6, tln-1, ntl-2.1, Y55F3BR.1, vps-32.2, Y51H7C.41, dpy-28, T12D8.5, sbp-1, K11H3.2, ints-5, B0250.7, sqst-5, spe-45, sftb-2, F44E5.1, his-59, his-49,
flr-1, marc-2, rpt-5, lsm-7, skr-18, qua-1, vps-18, utp-14, C05C8.7, prel-3, eme-1, tomm-20, erfa-3, Y82E9BR.10, egl-18, T26A8.4, eif-3.D, lars-1, let-4, trr-1, sdha-1, rrsr-1, pgp-1, his-74, cox-4,
B0513.7, die-1, his-47, jhdm-1, gkow-1, his-54, his-48, F21D5.6, F10E9.7, swsn-3, ptc-3, zfp-1, snt-5, his-39, F53F1.2, dec-2, riok-1, D2030.3, egl-33, maph-1.1, lpr-3, F36D3.1, hars-1, mrp-5, gsp-2,
cdt-2, eif-2Bgamma, C56A3.4, ech-6, ceh-28, F40G9.17, mul-1, algn-2, tin-44, spcs-3, exos-3, rheb-1, metr-1, pars-1, Y61A9LA.10, mett-10, trmt-6, fat-7, C29F7.2, spp-5, unc-70, copg-1, erp-44.1, stn-1, nduf-9,
ttc-17, eif-2gamma, hlh-6, pigb-1, tkt-1, sma-1, tsr-2, rpl-37.2, F57B9.3, pam-1, F38A1.8, his-13, sup-40, soap-1, blmp-1, fars-1, ngp-1, Y111B2A.25, tbx-2, rpsa-1, mrpl-48, lsm-6, hmgs-1, T23D8.3, mdh-2,
C01B10.11, nola-3, ubc-12, wapl-1, T19B4.5, emc-5, ruvb-1, rnr-1, unc-73, his-37, ddo-3, rpn-6.1, Y39B6A.3, mrpl-36, cyp-33C7, mdt-30, mlc-1, nucl-1, cytb-5.1, sams-5, orc-2, puf-9, ins-33, hmg-4, unc-78,
fat-5, dxbp-1, acdh-13, jun-1, phb-2, aex-5, vha-1, cox-11, nhr-264, Y92H12BL.1, eif-3.F, mrps-34, ell-1, mdt-22, marc-6, hach-1, sup-26, C50D2.1, F44E5.4, vps-24, csn-2, exos-1, ndub-10, Y23H5A.8, C15H9.4,
anc-1, sago-2, R07E5.7, snpc-1.1, pyp-1, his-8, F53E10.6, B0250.3, egl-46, cap-1, F42A8.1, mig-6, timm-23, his-40, atg-18, pud-3, ketn-1, F53H2.1, lmtr-3, glrx-5, Y111B2A.12, inf-1, mrpl-23, aldo-2, F29A7.6,
arx-5, exos-4.1, bus-17, gro-3, droe-8, fbxa-163, act-5, mrpl-37, mrps-21, rps-24, C16C10.1, hda-4, C36B1.14, his-31, dcap-1, rps-12, capg-2, phdh-1, inx-12, pbrm-1, bcmo-1, eef-1G, F47B7.2, cpf-1, act-2,
rpl-8, eak-6, dpy-30, znf-593, sftd-3, vhl-1, mrpl-16, trpp-11, set-16, nath-10, C30F12.2, ric-4, T02H6.1, nsf-1, cyl-1, his-22, str-161, tag-322, nol-56, pas-1, K09H9.7, uba-2, lin-7, penr-1, aars-1,
C45G9.10, ptc-2, dsh-2, let-630, rnr-2, pro-3, gld-4, rpt-1, cest-17, vha-6, gtf-2H2C, cua-1, sos-1, T22H9.1, prx-14, Y75B8A.33, msp-33, map-2, ulp-1, Y56A3A.6, his-67, pha-4, unc-40, sec-11, nhr-49,
rnp-6, sem-5, haf-1, dyf-13, nhr-67, Y57G11C.1147, K09D9.1, ZK484.10, rmif-2, nasp-1, his-26, nubp-1, eif-3.B, prx-10, lgc-54, rps-29, rpl-36A, csp-2, ufd-3, Y48A6B.3, dec-12, T07A9.14, cap-2, F45H10.2, cct-7,
his-30, szy-5, rpl-23, mrps-28, tir-1, T05G5.4, T28F2.2, ula-1, agl-1, pho-1, npr-1, rbd-1, ndub-7, pfs-2, Y73B3B.5, tag-297, unc-45, Y51H7C.9, hpo-11, rpl-34, R148.7, let-70, F23F1.5, csnk-1, srpa-72,
vgln-1, mdt-15, snrp-27, prpf-4, rpoa-12, rnp-4, F53A3.7, ttm-1, C34C12.8, smc-3, pnk-4, mrps-16, gss-1, trmt-10C.2, chat-1, nuo-1, bed-3, clec-117, his-18, rtcb-1, H20J04.4, flr-4, dec-11, prp-38, let-355,
his-33, hpl-2, pud-4, mrpl-18, rle-1, gop-2, his-68, imp-2, prp-18, atgl-1, xpf-1, cnx-1, F58F12.1, gfi-1, cuti-1, col-133, F57B9.8, mrpl-50, T08E11.1, ptc-1, rps-3, mdt-8, F44E5.5, icd-1, dyf-2,
ceh-31, enol-1, mma-1, srw-18, klp-16, pyk-1, skn-1, nkb-1, rhgf-3, mrpl-12, H41C03.1, T25B9.9, Y65B4A.4, vit-5, T06A10.2, F01G4.6, cdk-11.1, figl-1, wbp-2, vha-15, spg-7, mdt-9, dcaf-13, ekl-6, sru-10,
F58B3.4, F20D6.9, gei-17, rps-20, ampd-1, hmg-3, apa-2, C53H9.2, garr-1, lgc-31, iff-2, rps-13, cas-2, npl-4.2, tif-1A, his-14, F59E12.3, F52B11.8, eif-3.J, slc-25A37, spot-1, cogc-5, ZK1236.9, timm-17B.1, hsp-16.41,
hsp-90, sox-2, haf-4, fbxb-13, npl-4.1, Y54E10A.10, isp-1, C26F1.3, rpl-7, uaf-1, vtip-1, mca-1, emb-9, rps-8, taf-1, pbs-2, gck-4, ttc-4, sart-3, mrpl-10, dcaf-1, pbs-7, drl-1, pold-2, acox-1.4,
cox-6A, cdc-48.3, lpd-6, Y49E10.21, sup-17, Y105C5A.1272, tufm-2, icln-1, rps-26, acdh-4, exos-7, gtf-2H3, rpl-39, B0207.6, ufd-1, hsf-2, Y73E7A.8, rpl-13A, Y41D4B.11, F10E9.4, hpo-19, cyc-2.2, Y52B11A.10, znf-622, gdh-1,
Y65B4A.2, K08F9.4, umps-1, prx-13, let-611, osr-1, F59B1.8, T02G5.7, dab-1, nhr-10, dohh-1, rpl-37A, kin-3, rpl-10L, sel-9, col-101, mrpl-42, mrps-23, F53F4.11, cacn-1, dcr-1, ant-1.1, mrps-31, ssp-32, unc-116,
mtl-1, eef-1B.1, C33F10.8, pros-1, unc-120, wbp-11, K04G7.1, vps-28, spt-5, mel-46, rbm-28, glp-1, suf-1, mat-1, eef-2, his-28, mce-1, T19A6.4, F53B2.10, pan-1, gob-1, F32D8.5, nol-58, elt-2, smn-1,
spd-1, mrpl-51, pas-3, lpd-8, fat-3, pas-4, cdk-9, mdt-21, rsl-24D1, F54F2.7, rrp-8, taf-4, rpn-9, mafr-1, sys-1, his-57, lin-41, vha-19, popl-1, tat-2, his-21, Y44F5A.1, rplp-2.2, gex-3, mrps-18C,
his-46, F35A5.5, lin-29, nhr-35, chil-28, kars-1, nog-1, ubl-5, rpl-37.1, sec-24.2, Y75B8A.7, cdc-6, R53.4, hpo-34, rae-1, vrk-1, F26A3.5, C07F11.2, npp-4, toe-1, clec-210, epn-1, K04C2.8, ife-3, rga-6,
rpn-11, arf-6, dad-1, xpo-2, rpa-2, ptpn-22, nlp-40, cox-5A, ppw-1, byn-1, nobh-1, rpt-2, uri-1, F54B11.8, copa-1, nhr-25, cogc-1, arp-1, gfrl-1, K04C2.2, mom-2, nhr-198, rpl-23A.2, bcmo-2, pod-2,
R02F2.10, haf-9, ints-2, B0546.4, tat-1, rpb-11, Y95D11A.3, haps-1, F25H8.2, ZC262.7, M57.2, his-66, wts-1, F10E7.3, rpap-2, utp-11, arp-11, ndus-8, rps-6, ZK1128.3, him-10, pals-17, K02E2.7, W06D12.8, msh-4,
sup-7, sec-3, czw-1, col-167, lin-11, E03H4.8, krr-1, fbn-1, dpy-23, chs-2, rpn-2, dre-1, W06E11.1, C46G7.1, vha-3, rpl-26, hlh-1, abu-6, sams-1, gei-13, ndua-13, C42C1.3, C03D6.1, C17C3.14, sup-37,
H06I04.3, D1069.3, cpl-1, cox-15, cct-8, nhr-267, his-19, rad-8, rpt-6, mrps-30, kdin-1, eif-4A3, skr-10, elo-6, cror-1, rpl-3, his-9, F23B12.7, sec-12, T27E9.2, hsp-16.1, bah-2, gpch-1, dpy-26, pfd-6,
lias-1, car-1, ccar-1, mask-1, Y80D3A.11, gtf-2H1, dph-1, sas-4, rps-27A, nuo-2, fat-2, ulp-4, egl-30, clec-119, dsc-4, bec-1, let-526, attf-3, srg-69, mlt-9, hmg-1.2, apy-1, egl-44, let-716, crn-3,
atp-3, sre-56, let-522, rpl-18, tomm-40, math-33, mrpl-17, srx-69, H35B03.2, F22B3.8, iglr-2, K08C9.7, nol-10, F16B4.5, eif-3.I, ZK546.2, imb-2, cdl-1, taf-11.3, pfas-1, Y17G7B.18, T21B10.3, ost-1, wdr-46, hsp-6,
mrpl-55, pmt-1, snx-27, srxa-1, nurf-1, egl-27, tbp-1, sca-1, nipi-3, col-166, nst-1, pro-2, T02H6.11, tni-4, pbs-6, hsp-16.2, K03B4.1, vit-4, rps-28, vps-11, nmy-2, frm-10, his-61, mrps-33, hpr-17,
rpl-10a, nsun-1, atp-2, ept-1, W05H12.4, tmem-131, hsp-60, top-1, rpl-7A, moc-5, oac-14, nuo-3, nud-1, eif-2Bepsilon, fib-1, nol-16, coa-5, popl-4, F13E6.2, F56D2.2, wve-1, swsn-4, Y47G6A.9, nosr-1, ascc-1,
F57B10.8, his-42, rpc-1, rpt-3, ehbp-1, drh-3, dlc-1, alh-6, rfc-4, adt-2, pad-1, F32D8.13, tsn-1, usp-5, snr-4, his-7, mxl-2, tass-1, sqst-3, cyh-1, rps-15, vep-1, cyp-13A6, T26G10.1, arx-2,
F52B11.2, prmt-1, his-45, dpy-22, mars-1, C35D10.5, rpac-40, C29F3.7, T04A8.7, nuaf-6, pnk-1, nhr-66, mrpl-2, Y51H7BR.8, C43E11.9, vha-17, Y106G6H.8, irx-1, smgl-1, xpd-1, gsk-3, F33D4.6, ZK637.18, C37H5.5, plpp-1.2,
gon-14, Y73B3A.9, ceh-86, R05D3.8, snr-6, rbm-7, lpl-1, mom-5, aha-1, daf-18, bus-8A, nhr-64, T20B12.7, nhr-61, mrpl-41, ddl-3, T27C4.5, egl-45, F26G1.1, dis-3, xrn-2, C05C12.1, act-3, arf-1, eif-3.G,
rrp-1, C27F2.10, his-71, prp-40, prx-19, isw-1, rps-5, Y77E11A.7, nlp-48, ubc-18, kle-2, F07E5.5, F10G7.5, ssl-1, gtl-1, nekl-3, ugt-10, F44G4.1, sec-6, hpo-8, gsa-1, pas-5, tag-267, enpl-1, F21D5.5,
uaf-2, pcca-1, W05H12.1, F16B4.6, myrf-1, mrpl-1, mup-2, ifc-2, Y48A6C.4, ZK856.19, cox-6C, cubn-1, his-10, sec-10, F02E9.3, Y105C5A.14, F53H1.4, crp-1, hrpu-1, gspd-1, C05B5.4, rps-4, akap-17A, C50F4.12, dlst-1,
nhr-8, acdh-12, ZK795.3, slc-25A32, vbh-1, elac-2, ctps-1, tbb-2, mrpl-40, emc-2, npp-8, mboa-6, kin-29, tomm-22, pas-6, W03F9.2, unc-32, taf-9, mrpl-47, osm-11, rplp-0, K12H6.2, clec-18, smo-1, inx-13,
toc-1, snr-2, lido-11, ima-3, npp-15, gfm-1, lin-61, pbo-1, nol-53, sgk-1, his-11, rpl-32, tag-151, mdt-28, gakh-1, T08B1.1, Y62E10A.23, sams-3, lin-23, mfsd-13.2, ekl-4, rfc-3, T28D6.4, bbln-1, rab-1,
lars-2, dhs-28, mdt-10, F41C6.3, dhcr-7, ykt-6, K03A11.8, his-27, sdz-30, ccdc-55, F55A3.7, W04D2.4, mys-1, nekl-2, rps-3A, ned-8, ssp-36, mrck-1, mrps-10, mrpl-21, agef-1, lin-59, scpl-4, snpc-3.4, rpl-29,
epic-1, dcn-1, ddx-15, syf-2, kin-18, ril-1, vps-37, abu-8, gut-2, mxl-3, thn-3, mff-2, ears-1, hsp-110, comt-5, eif-6, Y39B6A.42, ears-2, rpl-9, Y37D8A.16, klp-15, mdt-17, ads-1, pptr-1, suco-1,
lrp-1, rpt-4, guk-1, clik-2, inx-11, cdc-14, C37C3.2, vha-2, mog-7, his-44, srfb-1, vha-12, cfim-2, dnj-11, nas-11, F29B9.11, ndab-2, hgrs-1, ZK1236.5, nstp-10, znf-706, osm-7, gop-3, gtf-2E1, D2030.2,
mdt-18, efr-3, rsp-6, Y69H2.3, ndub-6, phkb-1, gtf-2F1, snr-1, F56B3.2, lig-4, rpoa-2, ppcd-1, cmd-1, ada-2, E02H1.6, nhr-80, pat-10, rpb-7, chtb-1, rpom-1, bcas-2, dli-1, emb-8, flp-6, bus-8,
tnt-2, rict-1, fah-1, tba-2, rpl-21, epg-8, F28C6.8, Y39A1A.22, let-60, Y40B1B.7, C29H12.2, fzo-1, Y57A10A.27, pmlr-1, prx-2, dve-1, clk-3, coq-8, asb-1, Y37H9A.5, T10B5.3, B0250.11, hel-1, K01A6.4, dct-18,
C39F7.1, F09E5.11, cchl-1, rps-14, elo-3, C15C6.3, pals-33, arx-6, sec-23, his-60, Y38E10A.33, C44B9.2, rps-17, cdc-25.2, frg-1, pdha-1, F54C9.9, rpl-35A, his-53, cdk-1, chs-1, lipl-4, fshr-1, Y102A5C.6, Y61A9LA.5,
atp-4, clc-8, leo-1, col-170, C47E8.11, nhx-2, C15C8.4, pgm-2, R04F11.2, swsn-1, par-6, pal-1, glit-1, Y48G1C.8, let-767, ego-1, nmt-1, mogs-1, ZK1240.1, rfc-1, atp-5, Y87G2A.1, W09G12.8, rpb-8, kbp-3,
snr-7, K08D12.3, pcyt-1, bcs-1, D2045.9, nbs-1, rsp-4, evl-20, mgrn-1, prp-21, gtf-2F2, cdk-8, C27A2.12, ZC247.1, dbr-1, F55F10.1, F33D11.10, ZK546.3, dnj-25, oxa-1, vha-11, ncbp-2, sams-2, Y79H2A.3, Y71H2AM.20,
skpo-3, K12H4.5, dnj-22, ubc-13, F46B6.6, ndub-8, R02F2.7, ZK512.11, hrpa-1, eat-6, lin-49, sym-4, mrps-18.C, F49H6.5, E02D9.1, cal-6, patr-1, gfi-2, hsp-16.11, sfa-1, ugt-59, natc-1, lov-1, F55A12.2, vps-32.1,
ncbp-1, his-69, spl-3, his-55, C52E4.12, cand-1, cox-7C, Y71G12B.25, sdhd-1, Y49F6B.2, dld-1, gsto-1, cdc-48.2, usp-50, sap-49, rev-1, mfap-1, mtr-4, pars-2, W01A11.1, ceh-32, ifg-1, R04B5.1, F42C5.3, cdc-7,
emb-5, Y41D4B.4, F56B3.4, rbm-25, tba-4, ulp-2, M04B2.4, R12C12.8, sdc-2, his-63, ugt-1, ruvb-2, rpl-27, mag-1, cox-6B, pxl-1, abce-1, rps-21, hmgr-1, his-62, alh-13, his-51, Y57E12AL.6, rpn-1, spin-2,
B0024.4, mrps-14, rpl-17, let-765, hlh-4, tba-1, dkc-1, tpst-1, Y73B3A.18, hid-1, F32H2.6, lgc-46, his-56, C35D10.1, vha-8, rnh-1.0, arx-3, C32F10.8, dpy-27, skr-9, ire-1, Y73B3A.3, M03F4.6, nspg-10, nspd-5,
C48B6.2, eif-2Bbeta, skr-7, pha-3, rpl-23A.1, tax-6, rpl-12, nap-1, gars-1, rpn-7, pept-1, mtm-3, dyci-1, vps-20, uba-1, mtl-2, ril-2, asg-1, rfgp-1, tat-5, tin-9.2, F53E2.2, gtf-2E2, gen-1, C32E12.4,
ZK809.8, C50F4.4, T25G3.3, ifo-1, rps-9, npp-2, his-5, C47E12.2, nol-9, wdr-12, bcf-1, C48E7.1, prp-6, his-72, C25A1.16, cec-2, mus-81, wdr-23, idpp-2, tsfm-1, rme-8, msp-52, prx-3, nuo-5, gld-1,
wars-1, T11F9.13, cdc-37, fau-1, rab-11.2, tag-343, ddx-17, rha-2, aspm-1, cyc-1, pfd-1, mcm-2, vit-3, mog-2, lsm-4, cbp-1, F10E7.6, pld-1, aka-1, T06E6.1, rack-1, his-58, E02H1.1, flp-2, ZK1127.4,
did-2, cogc-4, inx-16, vab-10, C18D11.3, crn-5, T08G5.1, ran-4, pup-2, cul-4, T19B10.2, pro-1, Y56A3A.2, cct-2, F47B8.10, rpl-11.2, R02F2.6, tmem-39, rpl-14, din-1, pabp-2, ZK484.9, yars-2, F49C12.12, let-5,
cdc-48.1, F59A6.4, mca-2, rml-1, C45E1.5, imb-3, tra-1, C24D10.4, slfl-3, F54B11.11, cdr-1, his-52, nduc-2, F31D4.2, F21D5.4, mrpl-44, mlt-8, ZK686.1, syx-18, ndub-3, glb-25, prx-6, wnk-1, Y45F10D.7, T14B4.3,
bckd-1B, qars-1, mrpl-4, sacm-1L, pbs-4, F10E9.5, asb-2, let-754, exoc-8, ZK686.2, F36A2.7, rsp-2, his-38, atad-3, capg-1, sru-41, his-2, Y54G2A.21, K04C2.5, nssp-7, pdhb-1, F30A10.9, nob-1, smap-1, eif-1.A,
rpb-2, sur-7, sec-61.G, F23H11.5, ccdc-47, tads-1, mrpl-32, cct-4, emc-1, gldi-1, adsl-1, snrp-3, cope-1, bop-1, ZK899.2, flad-1, col-168, nol-14, ssb-1, skr-8, syf-1, his-20, Y48A6C.1, his-4, hsp-4,
B0250.8, spdl-1, let-381, mrps-17, C08F8.2, eps-8, Y116A8C.9, F25H5.10, let-504, rpl-6, tars-1, C44C1.1, mrpl-30, T01B7.5, elo-2, mua-6, mrps-9, sams-4, nlp-55, eif-2Bdelta, dlat-1, C33D12.17, ndab-1, abi-1, ogdh-1,
paqr-2, rpl-30, emc-6, eef-1A.2, Y53C10A.15, Y95D11A.1, ubc-9, mgl-1, xpo-1, tre-1, his-3, ceh-27, pals-12, ndg-4, rgr-1, his-50, R193.2, mesp-1, clec-15, rplp-2.1, Y54G11A.17, bus-24, spd-5, mlt-11, eif-2beta,
lpd-9, Y6B3B.9, tct-1, coq-1, F55F8.2, C40H5.8, pas-7, lron-2, ddx-10, rbm-39, rpl-36, rpl-38, mrpl-28, skr-2, rpl-15, apg-1, rpl-11.1, ldb-1, mtig-1, rpl-31, bcl-11, B0280.9, pdcd-2, vha-13, rpc-2,
H20J04.6, R05D3.6, C36E8.4, utx-1, exos-9, sars-2, atp-1, rtfo-1, bir-1, npp-20, asg-2, fat-6, frm-3, K05C4.2, C14B9.2, asd-2, vhp-1, txt-9, swsn-9, prx-12, M18.6, tbb-1, pno-1, ubh-1, vps-13D,
vha-9, fars-3, eat-2, vps-34, ribo-1, rpl-5, rpac-19, spe-36, mbk-1, unc-87, mig-10, Y110A2AL.4, cha-1, mrpl-15, nhx-1, nhr-91, ZK512.2, bus-4, spl-1, peb-1, Y105E8B.9, F54D1.6, rpn-8, gst-38, ZC262.5,
F14B6.6, acn-1, C23H3.5, fln-2, sek-1, prx-1, rfp-1, sna-2, inx-3, gcn-2, C27F2.4, skr-1, rsp-1, ran-3, hpo-18, ccnk-1, npp-5, his-73, acs-1, his-64, erfa-1, ptr-2, vars-1, C48B4.9, clpp-1,
rpl-24, mrps-11, lin-9, clec-41, rpl-18A, alh-4, his-15, egg-6, ndub-2, ccf-1, cee-1, Y53F4B.6, pbs-1, trd-1, cox-5B, bus-18, F13H8.2, snt-1, rsa-2, F34H10.1, sma-5, egl-8, mev-1, glp-4, Y62E10A.24,
gex-2, cox-18, ham-3, ftt-2, sdha-2, F49B2.6, rga-2, nifk-1, syx-5, his-65, cdh-1, ugt-62, Y62F5A.12, F58A6.1, clk-1, let-607, dhc-1, ZK1127.5, erm-1, set-1, ncx-2, F26A10.2, B0035.15, adss-1, kin-10,
C13B9.2, F10E7.5, K07A12.5, Y41C4A.9, nduf-6, crn-1, pat-12, Y71F9AL.12, prx-5, AC8.6, pry-1, F10E7.9, sec-8, let-721, itr-1, C08E8.7, F23H12.5, aars-2, zhit-2, nuo-4, gld-2, malt-1, cul-6, vps-4, zfh-2,
rfth-1, gei-4, ceh-22, frh-1, mdt-6, adk-1, Y65B4A.7, Y105E8B.10, rps-15A, ceh-6, prp-8, lin-40, set-33, col-169, T16G1.6, cyp-13A4, epc-1, icd-2, cct-1, hpo-41, hpo-26, F53B2.1, trm-61A, Y67A10A.3, kin-20,
cri-3, got-1.2, lir-1, hrg-13, fath-1, ndua-5, snap-1, drp-1, arrd-17, chk-1, ddx-46, cel-1, snrp-200, iars-1, K07F5.14, inos-1, sna-3, met-1, Y19D2B.1, C10G11.1, C17H12.7, gtl-2, cts-1, srxa-6, F27C1.3,
trpp-8, odd-2, gldi-11, mdl-1, oaz-1, Y54H5A.2, W07E11.1, sptl-1, C16A3.6, lon-1, Y94H6A.5, rpb-3, sars-1, mtch-1, mep-1, gst-9, pab-1, elo-5, mrpl-54, ifa-1, rme-2, unc-13, cdr-4, alg-1, zmp-2,
C07H6.2, ddx-27, unc-115, rnp-7, arf-5, tdo-2, mrpl-46, smk-1, F43C1.7, gcy-33, cars-1, T20B12.3, fum-1, iars-2, use-1, ubc-7, popl-7, hsf-1, mfsd-6, ekl-7, cyp-13A5, prp-4, pyr-1, F27C1.2, phkg-1,
srxa-3, B0025.5, ajm-1, irg-7, his-25, grl-25, his-1, mes-1, suox-1, rsp-7, grl-4, lips-11, Y38E10A.24, C52E4.7, mlst-8, W01C8.5, flr-3, dpy-7, W09C5.1, dcp-66, clsp-1, cox-16, C05C8.5, F52C6.13, cdk-12,
pbs-3, col-131, eif-1, K10G9.2, rpb-6, idha-1, npp-11, snpc-4, lin-54, C16A3.5, ZC434.4, gpb-1, ntl-4, sec-20, rpl-22, mrps-2, let-49, tgs-1, F39G3.5, dyn-1, algn-11, asns-1, psd-1, lat-1, fipr-1,
ubc-6, msp-40, F41C6.2, ceh-20, R13A5.7, gna-2, snr-3, ostb-1, shn-1, T04G9.4, W04A8.4, nhr-23, cyc-2.1, clec-13, gcp-2.1, skr-15, sdhb-1, kbp-1, nduf-7, cbp-3, rpl-35, rsp-8, rpc-25, unc-52, abu-7,
mthf-1, larp-1, gst-19, F25H2.4, eat-4, C30H6.9, F21H12.3, unc-44, F49C12.11, ntfc-1, let-858, cdd-2, ipgm-1, dars-1, rars-2, lin-35, mrps-5, C24H11.2, fbxa-158

Gene set: slow growth WBPhenotype:0000031
